Organism: Homo sapiens
Source: GeneSigDB
Tissue: Leukemia
Study organism: Human
Platform: affy_U133A
Source paper: PMID 18722011, SuppTable2g1

Genes (4):
PDE2A, RAB5B, RTN1, VAV1

Signature: Leukemia_Sanchez-Guijo08_04genes
SuppTable2g Genes related to signal transduction
